L-glutamate uniporter activity
Danio rerio, Gene Ontology annotations

Catalysis of the active transport of a L-glutamate across a membrane by a mechanism involving conformational change, where energy for active transport is derived from membrane potential if the solute is charged.

Identifier: GO:0140788
Parent terms: is a L-glutamate transmembrane transporter activity; is a membrane potential driven uniporter activity
Aspect: molecular function
Evidence codes: ISS sequence or structural similarity

Genes annotated directly (3):
- slc17a6b (solute carrier family 17 member 6b): enables, ISS
- slc17a8 (solute carrier family 17 member 8): enables, ISS
- slc17a6a (solute carrier family 17 member 6a): enables, ISS
